Negative regulation of FGFR3 signaling
Homo sapiens, Harmonizome dataset Reactome Pathways 2024

Link: https://reactome.org/PathwayBrowser/#/R-HSA-5654732
Set type: pathway
Association: protein-pathway associations from curated pathways
Measurement: association by literature curation

Genes (29):
- BRAF (B-Raf proto-oncogene, serine/threonine kinase)
- CBL (Cbl proto-oncogene)
- FGF1 (fibroblast growth factor 1)
- FGF16 (fibroblast growth factor 16)
- FGF17 (fibroblast growth factor 17)
- FGF18 (fibroblast growth factor 18)
- FGF2 (fibroblast growth factor 2)
- FGF20 (fibroblast growth factor 20)
- FGF23 (fibroblast growth factor 23)
- FGF4 (fibroblast growth factor 4)
- FGF5 (fibroblast growth factor 5)
- FGF8 (fibroblast growth factor 8)
- FGF9 (fibroblast growth factor 9)
- FGFR3 (fibroblast growth factor receptor 3)
- FRS2 (fibroblast growth factor receptor substrate 2)
- GRB2 (growth factor receptor bound protein 2)
- MAPK1 (mitogen-activated protein kinase 1)
- MAPK3 (mitogen-activated protein kinase 3)
- MKNK1 (MAPK interacting serine/threonine kinase 1)
- PPP2CA (protein phosphatase 2 catalytic subunit alpha)
- PPP2CB (protein phosphatase 2 catalytic subunit beta)
- PPP2R1A (protein phosphatase 2 scaffold subunit Aalpha)
- PTPN11 (protein tyrosine phosphatase non-receptor type 11)
- RPS27A (ribosomal protein S27a)
- SPRY2 (sprouty RTK signaling antagonist 2)
- SRC (SRC proto-oncogene, non-receptor tyrosine kinase)
- UBA52 (ubiquitin A-52 residue ribosomal protein fusion product 1)
- UBB (ubiquitin B)
- UBC (ubiquitin C)
